CPC-N
Homo sapiens, Harmonizome dataset GDSC Cell Line Gene Expression Profiles

disease: carcinoma, small cell (Cell Line Ontology, CLO_0002602)

Set type: cell line
Association: gene-cell line associations by differential expression of gene across cell lines
Measurement: gene expression by microarray

High expression (349):
ACTL7B, GNRHR, ACTR5, EFHC2, RXYLT1, LDB3, CIB2, MYO7A, CEP152, ADGRF5, TTBK2, EYA1, MYO6, RAB15, FAABTP, BPHL, EDA, IDE, NUSAP1, ANKEF1, GRIP1, MYO15A, ABCA5, XRCC4, CA10,
ATOH1, RAB11FIP3, USH2A, KCNH6, ABCB7, ILF3, OCM, DEK, LARS1, SCHIP1, OR10H2, SLC8A2, TCERG1, KCTD17, DGKG, LRRC20, LHX3, POU4F3, DAAM1, TJAP1, KCNH7, PANK2, FGF7, HPCA, LAS1L,
SAXO6, CDC5L, ING3, E2F3, RNASEH2A, BRD2, UGT8, PVT1, BUB1B, ADGRL3, PRC1, BARD1, GPSM2, KRT33B, GRIA2, TNNI3K, GNL1, CLUL1, NEFM, TAS2R7, CORO2A, SIM1, RSRC1, ENAH, COQ6,
CLDN5, KCNMB3, DCAF7, HRH3, KIF4A, GPLD1, NRXN3, SMC3, GTPBP1, AR, ANP32A, TCF15, PDZRN4, TMCC2, ATRNL1, MARCHF1, UBXN7, GABRA2, MDC1, NHLH1, MAPT, ZBTB20, VASH2, SLC16A7, ATIC,
KCND2, ZNF337, CCNB2, CDH7, GPR6, NRXN1, SEMA6B, CD8B, PIAS4, ASTE1, MBD4, WDR76, HIC1, PAPSS1, KYAT1, MAP1S, CDC27, POU4F2, CYP39A1, LIPC, NELL1, CDK5RAP2, LGALS13, DAXX, PRB4,
RRAGD, USP13, SUZ12, ZNF835, TTK, ILKAP, NTRK1, PCP4, FUZ, MXI1, GMNN, TMEM62, LUC7L3, NAB1, EID1, PEX5L, FAM120C, COQ8A, MPHOSPH9, RPGRIP1, RNF8, SPMAP2, ACTC1, LSM2, UGT2A1,
MREG, REPS1, TBR1, SHOX2, PRKAA2, NRN1, SPAG9, PIN1, UTP18, KCNV1, PSMF1, FANCI, CDC25C, NUP153, NEB, LETMD1, TADA2A, PIAS1, SLC25A36, ONECUT2, KPNB1, CAMKV, KLF13, CELF2, PIM1,
FXR1, PHF20, PLA2G3, ADAMTS12, YWHAE, CDKAL1, SETD6, H2BC15, TAF9B, PPFIA4, GABPB1-IT1, HSPA1L, TMEM97, ECSIT, AQP4, CRYBB3, CACNB3, MSC, SCML2, TOP2A, DNAJC1, HTR7P1, PLAAT1, TMPRSS3, PIK3CA,
KCNMB2, MKRN3, PSME4, ELOVL2, ZSCAN12, CEP162, KCNA4, MAP2K5, TUBB, KCNQ1, GABRA6, KIFC1, DISC1, GOLIM4, LOC647070, BAHD1, INPP5J, OIP5, LRP8, TNNT2, TIMM13, HOMER2, NKRF, FOXN2, PHIP,
SCUBE3, MED13, SLC14A1, SCAPER, TYRO3, CLDN9, CCNA2, VPS13A, SLCO3A1, UNC13A, MNS1, RBM15, GPC3, SLC16A10, ELF2, RPS28, EIF3A, NALF2, DYRK2, KIF1A, TANC2, NSD3, RFC4, DGCR5, INSR,
DLK2, NEBL, KIAA0408, ENTPD5, E2F1, RRM1, CCNB1IP1, IGBP1, GMPS, GABRB1, PHTF2, HSPA12A, ADAM11, COX7A2, PDE6A, SIX1, RBFOX2, TCF12, PPIG, PHF24, USP2, CNNM1, SSX2IP, NONO, ZNF609,
ZNF189, IPO13, NEUROD1, DNAI2, XRCC2, FCHSD2, UBE3A, MXD3, IFNB1, ADAMTS20, PDE11A, BBS4, RBFOX1, CBX5, STMN2, NEUROD6, MAP1A, RAB26, IRAK1BP1, CCSER2, NUDT3, THOC2, PDYN, DACH1, MATN4,
KIAA0485, SMPDL3A, MCM2, NCAPG, IQCH, CPN2, PRPF6, IL17B, NT5DC3, DOC2A, CDKL5, CBLN1, KCNC1, SLC17A6, FSD1, ST3GAL5, AKAP1, TIPIN, MTCH1, CCDC59, OR10H3, HAUS2, HNRNPA3P1, NOD2, ZNF451,
SNAP25, MAPK14, FANCE, PKP4, DHPS, CRP, KCNK3, KCNJ4, PAX2, GPR52, FBXL4, KLHL23, KCNN2, ABCF1, DEPDC1, BIRC5, CCHCR1, ELAVL2, SEC24C, CDC14A, CSNK1E, CDT1, ZSWIM1, SNCB

Low expression (191):
TOLLIP, STYXL1, RNF10, CCDC121, RER1, MST1, RIT1, PLEKHB2, ASAH1, ZDHHC3, RSU1, SLC25A20, SDF4, SLC3A2, ANXA2P2, PGGT1B, HOXC6, UBE2H, ANXA4, UBIAD1, ACTR10, LAMTOR2, RAB5A, TMED10, HLA-DRB1,
ABCD1, NCSTN, SEC22B, RIC8A, CTBS, EDEM1, MSTO1, CMTM6, FXYD5, PEPD, DNAJC3, PPP1R15A, SMURF1, CASP8, CSTB, RB1, BCL7C, PDCD6IP, GNA12, DHDDS, IGF2BP2, ICMT, NGLY1, HIGD1A, ZFYVE21,
SPCS3, CTSD, PLIN3, DUSP5, PTPRM, DIAPH2, KCNJ14, CILK1, RAP2B, GALNT2, ENDOD1, LNPEP, IL13RA1, MEF2D, XKR8, LIG4, PARK7, CDC42EP3, PITPNC1, LARS2, TP63, DERL2, ATOSB, TMEM127, CTSC,
TGFB1, CAPN1, P2RX4, MBD5, CREB3, SCP2, GLB1, PCDH12, GNG11, BIN3, PRKCE, ALCAM, KRTAP4-7, SPCS1, JAK2, PSEN1, PPP5C, STEAP1, FOS, EMC3, MSRB2, SLC12A4, PDE4B, ETHE1, PSMD4,
MANF, CBR3, ACP2, PLSCR3, VPS54, UROS, NME6, STIMATE, PDGFA, NUDT6, ANXA2, RNF19B, CRBN, PSMD6, MTHFS, MTOR, PRNP, HOMER3, ARPC2, ZFHX3, JADE2, ARF4, APOBEC3C, LPXN, SH2D3A,
MTRR, GCNT1, TM9SF2, ITM2B, DNASE1L3, PSMC2, CLPTM1, VPS13D, MRPL15, STX18, TMCO1, SEL1L, SOAT1, HRH4, DECR1, VAMP3, HADHB, LEFTY1, ATP6V1H, CTSZ, ISCU, IFITM3, EFNA4, ACTR8, GFPT2,
SERINC5, TRAF3IP2, GPM6A, IKZF1, PEX14, RUSC2, SHANK2, MIA3, DIAPH2-AS1, ARL8B, NEK4, CTSL, SEMA4F, SMUG1, SNAPC2, TNS3, SDHC, CNTN1, RAB29, KLHL21, NECAP2, EEIG1, AHR, PTTG1IP, KIR3DX1,
PSMD9, ZNF516, MYO1F, BET1L, ELK3, LAMTOR5, MRPL19, SLC61A1, NMI, SPATA20, PCYT1A, UBE3B, ISG15, USP5, MAP1LC3B, STX3
